# osteogenesis imperfecta type 2

Organism: Homo sapiens
Source: GenCC gene-disease validity submissions

Genes (6):
- COL1A2 (collagen type I alpha 2 chain): supportive (autosomal dominant, Orphanet) PMID:20301472 PMID:21438135; definitive (autosomal dominant, G2P) PMID:18996919
- P3H1 (prolyl 3-hydroxylase 1): supportive (autosomal dominant, Orphanet) PMID:21438135
- COL1A1 (collagen type I alpha 1 chain): supportive (autosomal dominant, Orphanet) PMID:20301472 PMID:21438135
- PPIB (peptidylprolyl isomerase B): supportive (autosomal dominant, Orphanet) PMID:21438135
- MESD (mesoderm development LRP chaperone): supportive (autosomal dominant, Orphanet) PMID:31564437 PMID:33596325
- CRTAP (cartilage associated protein): supportive (autosomal dominant, Orphanet) PMID:21438135

Identifier: MONDO:0008147
